metanephric loop of Henle development (GO:0072236)
Homo sapiens, miEAA, GO Annotations indirect mature

microRNAs (102):
- hsa-miR-1207-5p
- hsa-miR-1228-3p
- hsa-miR-1250-5p
- hsa-miR-125a-3p
- hsa-miR-1273h-5p
- hsa-miR-1468-3p
- hsa-miR-1469
- hsa-miR-149-3p
- hsa-miR-150-5p
- hsa-miR-1909-3p
- hsa-miR-19a-3p
- hsa-miR-19b-3p
- hsa-miR-2116-3p
- hsa-miR-23a-5p
- hsa-miR-23b-5p
- hsa-miR-30b-3p
- hsa-miR-3140-5p
- hsa-miR-3150b-3p
- hsa-miR-3180
- hsa-miR-3180-3p
- hsa-miR-3196
- hsa-miR-335-5p
- hsa-miR-345-3p
- hsa-miR-3620-3p
- hsa-miR-3681-5p
- hsa-miR-3689a-3p
- hsa-miR-3689b-3p
- hsa-miR-3689c
- hsa-miR-3689d
- hsa-miR-3691-5p
- hsa-miR-3714
- hsa-miR-378a-5p
- hsa-miR-3934-5p
- hsa-miR-3960
- hsa-miR-4423-3p
- hsa-miR-4433b-3p
- hsa-miR-4467
- hsa-miR-4479
- hsa-miR-4632-3p
- hsa-miR-4685-5p
- hsa-miR-4689
- hsa-miR-4698
- hsa-miR-4710
- hsa-miR-4713-5p
- hsa-miR-4722-5p
- hsa-miR-4728-5p
- hsa-miR-4736
- hsa-miR-4746-3p
- hsa-miR-4747-5p
- hsa-miR-4763-3p
- hsa-miR-4764-5p
- hsa-miR-4784
- hsa-miR-4790-3p
- hsa-miR-5196-5p
- hsa-miR-5197-5p
- hsa-miR-532-3p
- hsa-miR-548aj-5p
- hsa-miR-548aw
- hsa-miR-548f-5p
- hsa-miR-548g-5p
- hsa-miR-548x-5p
- hsa-miR-604
- hsa-miR-6134
- hsa-miR-628-5p
- hsa-miR-640
- hsa-miR-658
- hsa-miR-6722-3p
- hsa-miR-6747-3p
- hsa-miR-6779-5p
- hsa-miR-6780a-5p
- hsa-miR-6785-5p
- hsa-miR-6790-3p
- hsa-miR-6799-5p
- hsa-miR-6808-5p
- hsa-miR-6815-5p
- hsa-miR-6816-5p
- hsa-miR-6820-5p
- hsa-miR-6821-3p
- hsa-miR-6837-5p
- hsa-miR-6843-3p
- hsa-miR-6848-3p
- hsa-miR-6849-5p
- hsa-miR-6851-5p
- hsa-miR-6858-5p
- hsa-miR-6865-5p
- hsa-miR-6871-5p
- hsa-miR-6879-5p
- hsa-miR-6883-5p
- hsa-miR-6886-5p
- hsa-miR-6893-5p
- hsa-miR-7106-5p
- hsa-miR-7113-5p
- hsa-miR-7150
- hsa-miR-764
- hsa-miR-765
- hsa-miR-7854-3p
- hsa-miR-8072
- hsa-miR-873-5p
- hsa-miR-877-3p
- hsa-miR-885-3p
- hsa-miR-940
- hsa-miR-9500
